# leukocyte mediated cytotoxicity

Organism: Gallus gallus
Source: Gene Ontology annotations
Aspect: biological process
Evidence codes: IEA electronic annotation

The directed killing of a target cell by a leukocyte.

Genes annotated directly (1):
- PRF1 (perforin 1): involved in, IEA

Further genes annotated to more specific terms (12):
CTSC CTSH EMP2 GRB2 KIF5B LOC107050724 LYST NFKBIZ PCYOX1L PIK3R1 PLEKHM2 STX11

Identifier: GO:0001909
Synonyms: immune cell mediated cell death; immune cell mediated cell killing; immune cell mediated cytotoxicity; leucocyte mediated cytotoxicity
Parent terms: is a cell killing; is a leukocyte mediated immunity
Child terms with annotated genes: T cell mediated cytotoxicity (5); natural killer cell mediated cytotoxicity (7); neutrophil mediated cytotoxicity (1)
